Disease: familial adult myoclonic epilepsy 2
Species: Rattus norvegicus
Database: Rat Genome Database disease ontology annotations
Description: A familial adult myoclonic epilepsy characterized by onset of tremor affecting the fingers, hand, and voice in adolescence or young adulthood with somewhat later onset of rhythmic myoclonic jerks and generalized tonic-clonic seizures that has material basis in a heterozygous 5-bp repeat expansion in STARD7 on chromosome 2q11.2.
Identifier: DOID:0111692
Synonyms: ADCME; BAFME2; benign adult familial myoclonic epilepsy 2; benign adult familial myoclonic epilepsy type 2; cortical myoclonus and epilepsy, autosomal dominant; FAME2
Parent terms: is a autosomal dominant disease; is a familial adult myoclonic epilepsy
Evidence codes: ISO sequence orthology

Genes annotated directly (2):
- Adra2b (adrenoceptor alpha 2B): ISO from ClinVar PMID:25741868
- Stard7 (StAR-related lipid transfer domain containing 7): ISO from CTD; ISO from OMIM; ISO from ClinVar PMID:25741868
